# ovariole

Organism: Drosophila melanogaster
Source: FlyBase phenotype annotations (phenotypic class, or the anatomical structure affected)
Further genes annotated only to more specific terms: 758

An egg assembly line. Consists of a germarium at the anterior tip connected to a chain of egg chambers, each one more mature than the preceding, more anterior egg chamber in the chain. Each ovariole is encased in an ovarian sheath. A typical ovary contains about 16 ovarioles.

Genes whose perturbation gives this phenotype (141):
- Actn (alpha actinin): Actn<12> PMID:3928431; Actn<8> (germline clone) PMID:3928431
- ado (adolescent): adolescent<4P1> (germline clone) PMID:1551578; adolescent<4P1> (germline clone) PMID:2499512
- Ae2 (Anion exchanger 2): Ae2<2> PMID:31071312; Ae2<1> PMID:31071312
- alpha-Spec (alpha Spectrin): α-Spec<rg41> (somatic clone) PMID:9053311
- Ank (Ankyrin): Ank<MB02705> PMID:28550012
- arm (armadillo): arm<1> (germline clone) PMID:2499512; arm<1> PMID:8269848
- asp (abnormal spindle): asp<DD4> PMID:15242765; asp<1> PMID:15242765
- bab1 (bric a brac 1): bab1<P> PMID:11973274
- bab2 (bric a brac 2): bab2<E5> PMID:11973274; bab2<E1> PMID:11973274; bab2<E4> PMID:11973274
- bam (bag of marbles): bam<Δ86> PMID:15668175; bam<Δ86> PMID:10924472; bam<Δ86> PMID:19556547
- bcd (bicoid): bcd<CRISPR> PMID:38167241
- BicD (Bicaudal D): BicD<H2> PMID:11254350; BicD<H3> PMID:11254350; BicD<H1> PMID:11254350
- bin3 (bicoid-interacting protein 3): bin3<BG01137> PMID:28550012; bin3<BG01416> PMID:28550012
- Brca2 (BRCA2, DNA repair associated): Brca2<KO> PMID:30207912
- bru1 (bruno 1): bru1<QB> PMID:11309853; bru1<WH> PMID:11309853
- bru3 (bruno 3): bru3<MB07091> PMID:28550012
- btz (barentsz): btz<1> (maternal effect, cold sensitive) PMID:9012526
- Bx (Beadex): Bx<7> PMID:25396431
- capt (capulet): capt<06955> (germline clone) PMID:8978055
- CG14545 (uncharacterized protein): bbn<KO> PMID:40215271; bbn<null> PMID:40663062; bbn<null> PMID:41325460
- CG17202 (uncharacterized protein): Mycbp<KO> PMID:40215271
- CG30288 (uncharacterized protein): CG30288<MB09262> PMID:28550012
- CG32814 (uncharacterized protein): eggpl<1> PMID:37603128
- chb (chromosome bows): chb<6> PMID:12538517
- cher (cheerio): cher<EP3715> PMID:12885568
- Chsy (Chondroitin sulfate synthase): Chsy<2> PMID:37694610
- cnc (cap-n-collar): cnc<03921> (germline clone) PMID:8978055
- crb (crumbs): crb<07207> (germline clone) PMID:8978055
- crm (cramped): crm<9> (germline clone) PMID:6479445
- ctp (cut up): ctp<exc6> PMID:8628263; ctp<exc3> PMID:8628263; ctp<ins2> PMID:8628263; 2 more
- da (daughterless): da<hs.PSP> (heat sensitive) PMID:11731451
- dbe (dribble): dbe<D29> (germline clone) PMID:11359931; dbe<D102> (germline clone) PMID:11359931
- Dcr-1 (Dicer-1): Dcr-1<Q1147X> (germline clone) PMID:15944714; Dcr-1<Q1948X> (germline clone) PMID:15944714
- dor (deep orange): dor<28> (germline clone) PMID:2499512
- Dp1 (Dodeca-satellite-binding protein 1): Dp1<15.1> PMID:15380062
- fs(1)5Da (fs(1)5Da): fs(1)5Da<A285.2F1> PMID:2517254
- fs(1)Yb (female sterile (1) Yb): fs(1)Yb<1> PMID:10101118
- fs(3)G5 (female sterile (3) G5): fs(3)G5<1>
- fu (fused): fu<1> PMID:12163413; fu<52> PMID:12163413
- gammaTub37C (gamma-Tubulin at 37C): γTub37C<139> (germline clone) PMID:12431375
- Gcna (Germ cell nuclear acidic peptidase): Gcna<KO> PMID:31839537
- Grip75 (Grip75): Grip75<175> (germline clone) PMID:12431375; Grip75<224> (germline clone) PMID:12431375
- H (Hairless): H<mutNLS3NES> (increased number) PMID:38790181; H<WA> (increased number) PMID:38790181
- hh (hedgehog): hh<hs.PI> PMID:8620839
- Hmr (Hybrid male rescue): Hmr<EY12237> PMID:19153254
- Hs2st (Heparan sulfate 2-O-sulfotransferase): Hs2st<d267> PMID:24133213
- Hsp67Bc (Heat shock gene 67Bc): Hsp67Bc<0> (decreased number) PMID:35434490
- InR (Insulin-like receptor): InR<93Dj-4> PMID:8603594; InR<93Dj-1> PMID:8603594; InR<E19> PMID:11292875; 1 more
- Iswi (Imitation SWI): Iswi<2> (germline clone) PMID:10882076
- Kap-alpha3 (karyopherin alpha3): l(3)S033513<S033513> PMID:10882518
- kirre (kin of irre): kirre<MB00990> PMID:28550012
- l(1)10Af (lethal (1) 10Af): l(1)10Af<1> (germline clone, maternal effect) PMID:6479445
- l(1)10Bc (lethal (1) 10Bc): l(1)10Bc<12> (germline clone) PMID:2499512
- l(1)10Bg (lethal (1) 10Bg): l(1)10Bg<4> (germline clone) PMID:2499512
- l(1)10Bo (lethal (1) 10Bo): l(1)10Bo<1> (germline clone) PMID:2499512
- l(1)10Fb (lethal (1) 10Fb): l(1)10Fb<1> (germline clone) PMID:2499512
- l(1)10P4: l(1)10P4<1> (germline clone) PMID:2499512
- l(1)11Db (lethal (1) 11Db): l(1)11Db<1> (germline clone) PMID:2499512
- l(1)11P11: l(1)11P11<1> (germline clone) PMID:2499512
- l(1)12P3 (lethal (1) 12P3): l(1)12P3<1> (germline clone) PMID:2499512
- l(1)14Cd (lethal (1) 14Cd): l(1)14Cd<11b-8> (germline clone) PMID:8244005; l(1)14Cd<XR39> (germline clone) PMID:8244005
- l(1)14P11 (lethal (1) 14P11): l(1)14P11<1> (germline clone) PMID:2499512
- l(1)19Fb (lethal (1) 19Fb): l(1)19Fb<4> (germline clone) PMID:2499512
- l(1)2Cc (lethal (1) 2Cc): l(1)2Cc<1> (germline clone) PMID:3928431; l(1)2Cc<2> (germline clone) PMID:3928431; l(1)2Cc<2> (germline clone) PMID:2499512
- l(1)3Bf (lethal (1) 3Bf): l(1)3Bf<16> (germline clone) PMID:6479445
- l(1)5P4: l(1)5P4<1> (germline clone) PMID:2499512
- l(1)6Dg (lethal (1) 6Dg): l(1)6Dg<1> (germline clone) PMID:2499512
- l(1)6PP19 (lethal (1) 6PP19): l(1)6PP19<1> (germline clone) PMID:2499512
- l(1)6PP7 (lethal (1) 6PP7): l(1)6PP7<1> (germline clone) PMID:2499512
- l(1)7Dl (lethal (1) 7Dl): l(1)7Dl<1> (germline clone) PMID:2499512
- l(1)8Aa (lethal (1) 8Aa): l(1)8Aa<7> (germline clone) PMID:2499512
- l(1)PB2: l(1)PB2<1> (germline clone) PMID:2499512
- l(1)PB7: l(1)PB7<1> (germline clone) PMID:2499512
- l(2)rG270: l(2)rG270<rG270> (germline clone) PMID:8978055
- l(3)09904c (lethal (3) 09904c): l(3)09904c<09904c> (germline clone) PMID:8978055
- l(3)j1E7: l(3)j1E7<j1E7> (germline clone) PMID:8978055
- Lam (Lamin): Lam<P> PMID:9166402
- Lint-1 (l(3)mbt interacting protein 1): Lint-1<1> (heat sensitive) PMID:29511022
- Lip4 (Lipase 4): Lip4<MB04130> PMID:28550012
- Lmx1a (LIM homeobox transcription factor 1 alpha): Lmx1a<Δ1> (pupal stage) PMID:29615466
- lncRNA:flam (flamenco): piRNA:flam<KG00476> PMID:17277359; piRNA:flam<BG02658> PMID:17277359
- loqs (loquacious): loqs<f00791> PMID:15918770
- Mad (Mothers against dpp): Mad<12> PMID:9502724
- Mbs (Myosin binding subunit): Mbs<03802> (germline clone) PMID:8978055
- Mdr49 (Multi drug resistance 49): Mdr49<MB04959> PMID:28550012
- Mhc (Myosin heavy chain): Mhc<ifm(2)RU2-2>
- mir-184 (mir-184 stem loop): mir-184<Δ> PMID:19619497
- mod(mdg4) (modifier of mdg4): mod(mdg4)<neo129> PMID:10790390
- mtgo (miles to go): mtgo<MB05860> PMID:28550012
- N (Notch): N<l1N-ts1> PMID:1451667
- Nacalpha (Nascent polypeptide associated complex protein alpha subunit): Nacα<04329> (germline clone) PMID:8978055
- nanos (nanos): nanos<18> PMID:10101171; nanos<53> PMID:10101171
- Nup154 (Nucleoporin 154kD): Nup154<01501> PMID:9732281; Nup154<tlp2> PMID:9732281
- Oamb (Octopamine receptor in mushroom bodies): Oamb<96> PMID:14623240
- otu (ovarian tumor): otu<12> PMID:3135131; otu<12> PMID:28305696; otu<16> PMID:28305696; 47 more
- ovo (ovo): ovo<D1rv23> PMID:39489490; ovo<D1rv22> PMID:39489490; ovo<ΔBP> PMID:39489490
- pag (parva germina): pag<S026332> PMID:15704116
- PCNA (Proliferating cell nuclear antigen): PCNA<B1> PMID:10747065; PCNA<2735> PMID:10747065
- Pcyt1 (Phosphocholine cytidylyltransferase 1): Pcyt1<99> PMID:14597574
- PDZ-GEF (PDZ domain-containing guanine nucleotide exchange factor): PDZ-GEF<k13720> PMID:12370312
- Pfdn2 (Prefoldin 2): Pfdn2<j9B4> (germline clone) PMID:8978055
- Pgd (Phosphogluconate dehydrogenase): Pgd<n11> (germline clone) PMID:2499512; Pgd<n10> (germline clone) PMID:3928431; Pgd<n12> (germline clone) PMID:3928431
- piwi (P-element induced wimpy testis): piwi<1> (non-rescuable maternal effect) PMID:9851978; piwi<06843> PMID:9851978; piwi<2> PMID:9851978; 1 more
- Pka-R2 (Protein kinase, cAMP-dependent, regulatory subunit type 2): Pka-R2<EP2162> PMID:10781603
- Polr2A (RNA polymerase II subunit A): Polr2A<1> (germline clone) PMID:2499512
- Ppcs (Phosphopantothenoylcysteine synthetase): Ppcs<1> PMID:18759961
- Psf2 (Partner of Sld Five 2): Psf2<SH0805> PMID:22993141
- ptc (patched): ptc<S2> (somatic clone) PMID:10769240
- Ptth (Prothoracicotropic hormone): Ptth<Delta> PMID:29467242
- pum (pumilio): pum<02003> (germline clone) PMID:10471709; pum<01688> (germline clone) PMID:10471709; pum<1> (germline clone, maternal effect) PMID:10471709; 2 more
- Pxt (Peroxinectin-like): Pxt<f01000> PMID:18216169
- ras (raspberry): ras<l8> (germline clone) PMID:2499512
- Rbp9 (RNA-binding protein 9): Rbp9<P2690> PMID:10082516; Rbp9<Δ1> PMID:10082516; Rbp9<P2775> PMID:10082516
- RpS3 (Ribosomal protein S3): RpS3<prv9> PMID:9539436
- rtet (tetracycline resistance): rtet<07086> (germline clone) PMID:8978055
- S (Star): S<1> (germline clone) PMID:10068471; S<Koj-R6> (germline clone) PMID:10068471; S<IIN> (germline clone) PMID:10068471; 2 more
- sax (saxophone): sax<1rv5> PMID:8625842
- sesB (stress-sensitive B): sesB<9Ed-6> (germline clone) PMID:2499512
- smo (smoothened): smo<unspecified> (somatic clone) PMID:10769240
- snf (sans fille): snf<148> PMID:40215271
- sno (strawberry notch): sno<71e3> (heat sensitive) PMID:8287794
- sov (small ovary): sov<1> PMID:7768440; sov<EA42> PMID:7768440; sov<2> PMID:7768440; 2 more
- sph (sparse hairs): sph<1> (germline clone) PMID:2499512
- sqd (squid): sqd<j4B4> (germline clone) PMID:8978055
- sqz (squeeze): sqz<02102> (germline clone) PMID:8978055
- srl (spargel): srl<KG08646> PMID:25071841
- Stat92E (Signal-transducer and activator of transcription protein at 92E): Stat92E<06346> PMID:11846485
- stl (stall): stl<8-1204> (somatic clone) PMID:15454537; stl<3> (somatic clone) PMID:15454537; stl<4> PMID:15454537; 6 more
- stwl (stonewall): stwl<262708> (adult stage) PMID:11940096
- Su(dx) (Suppressor of deltex): Su(dx)<JD> PMID:38785929; Su(dx)<sp> PMID:38785929
- su(f) (suppressor of forked): su(f)<13>
- Su(var)3-3 (Suppressor of variegation 3-3): Su(var)3-3<ΔN> PMID:17462898
- Sxl (Sex lethal): Sxl<f4> PMID:11526072
- Syx13 (Syntaxin 13): Syx13<ff16> PMID:11732848
- Tdrd3 (Tudor domain containing 3): Tdrd3<KO1> PMID:40184251
- VAChT (Vesicular acetylcholine transporter): VAChT<MB06338> PMID:28550012
- wde (windei): wde<EY00884> PMID:19750210
- wg (wingless): wg<hs.PN> PMID:8898240
- Wnt4 (Wnt oncogene analog 4): Wnt4<C1> PMID:14597574
- wuho (wuho): wuho<7> PMID:16762337
- zpg (zero population growth): zpg<unspecified> PMID:14660550

Identifier: FBbt:00004893
Parent terms: is a female-specific anatomical entity; is a multicellular structure; part of ovary
Child terms with annotated genes: germarium (213); basal stalk (8); ovarian basement membrane (5); vitellarium (3); somatic cell of ovariole (392); female germline cyst (787)
